# Interleukin-10

Organism: Homo sapiens
Source: Enrichr library PhenGenI Association 2021
Set type: genes mapped to variants associated with a trait
Resource: https://www.ncbi.nlm.nih.gov/gap/phegeni

Genes (57):
TCIM, NFIB, NIPSNAP1, IZUMO3, UBD, LINC00924, CLYBL, NR2F2-AS1, VTCN1, NCAM2, ACTR3B, MTMR7, DPP6, CMPK2, SLC6A5, TAS2R1, GPAM, ATPSCKMT, ZMAT4, CFTR, RPS6P15, PLCH1, DIO2, EDNRA, TNFRSF21,
HMGB1P40, LOC101927437, CLIC4P2, RPL7L1P1, LIPG, RPL29P27, TUSC1, LINC00353, CTNNA2, PHACTR2, FAR2, ADAMTS18, LINC00487, RIMS2, IL4R, CD70, THOC5, CFI, SMUG1P1, GLP1R, MAGI1, MEF2C-AS1, PRMT5P1, KSR2, PSAT1P4,
IL21R, NUDT7, SMCO2, ADGRF1, WDR41, CBX1P5, FHIT
